Organism: Homo sapiens
Source: Harmonizome dataset ClinVar Gene-Phenotype Associations 2025
Set type: phenotype
Association: gene-phenotype associations by crowd-sourced curation
Measurement: genetic association by literature curation

Genes (82):
ABCC9, ACTC1, ACTN2, AKAP9, ALMS1, ALPK3, ANK2, ANKRD1, BAG3, BRAF, CACNB2, CALR3, CASQ2, CAV3, CRYAB, CSRP3, CTF1, CYP51A1, DES, DMD, DNAAF3, DSC3, DSG2, DSPP, DTNA,
EMD, FHL2, FKRP, FLNC, FMNL3, GAA, GPD1L, HCN4, ILK, JPH2, JUP, KCNE1, KLHL24, LAMA4, LAMP2, LDB3, LMNA, MYBPC3, MYH6, MYH7, MYL2, MYL3, MYLK2, MYOM1, MYOZ2,
MYPN, NAT8, NEBL, NEXN, PDLIM3, PKP2, PLN, PPCS, PRDM16, PRKAG2, PTPN11, QRSL1, RBM20, RPL3L, RYR2, SCN5A, SGCA, SGCD, SOS1, TAF1A, TAFAZZIN, TCAP, TMEM43, TMPO, TMPRSS4,
TNNI3, TNNT2, TPM1, TRPM4, TTR, VANGL1, VCL

Gene set: Cardiomyopathy
A group of diseases in which the dominant feature is the involvement of the CARDIAC MUSCLE itself. Cardiomyopathies are classified according to their predominant pathophysiological features (DILATED CARDIOMYOPATHY; HYPERTROPHIC CARDIOMYOPATHY; RESTRICTIVE CARDIOMYOPATHY) or their etiological/pathological factors (CARDIOMYOPATHY, ALCOHOLIC; ENDOCARDIAL FIBROELASTOSIS).. A disease of the heart muscle or myocardium proper. Cardiomyopathies may be classified as either primary or secondary, on the basis of etiology, or on the pathophysiology of the lesion: hypertrophic, dilated, or restrictive. (Experimental Factor Ontology, EFO_0000318)
Link: https://www.ncbi.nlm.nih.gov/medgen/209232
